Transcription factor: ARNT (aryl hydrocarbon receptor nuclear translocator) (part 3 of 7)
Species: Homo sapiens
Database: UniBind robust binding sites
Method: ChIP-seq peaks with a well-placed motif match, within 1000 bases of a transcription start site; from most of the collection's experiments

Genes with a site, most supported first, continued:
HOTAIR, ENSG00000251151, HOXC10, ENSG00000273049, HOXC9, HOXC-AS1, HOXC4, ENSG00000273046, MIR615, AC023794.6, CMARR, CBX5, HNRNPA1, ENSG00000289154, COPZ1, ENSG00000289854, ITGA5, PDE1B, GLYCAM1, OR6C69P, OR6C66P, ENSG00000257414, OR6C68, ENSG00000270458, TMT1B,
ITGA7, BLOC1S1, ENSG00000258311, RDH5, CD63, CD63-AS1, GDF11, DNAJC14, TMEM198B, DGKA, CDK2, PMEL, AC025162.1, RAB5B, RPS26, AC034102.3, ERBB3, PA2G4, ZC3H10, AC034102.7, ESYT1, AC034102.6, RNF41, NABP2, SLC39A5,
CS, ENSG00000257303, ENSG00000144785, CNPY2, PAN2, STAT2, TIMELESS, SPRYD4, GLS2, ENSG00000285528, BAZ2A, PTGES3, NACA, HSD17B6, PRIM1, SDR9C7, ENSG00000278400, RDH16, LOC390332, AC026120.3, NEMP1, NAB2, LRP1, MIR1228, NXPH4,
SHMT2, AC137834.2, COXFA4L2, INHBE, GLI1, LOC124902947, PIP4K2C, ARHGEF25, ENSG00000224713, SLC26A10P, B4GALNT1, OS9, AGAP2-AS1, TSPAN31, MARCHF9, CYP27B1, METTL1, EEF1AKMT3, ENSG00000257921, TSFM, ENSG00000257953, CTDSP2, LINC03235, LRIG3, LRIG3-DT,
SLC16A7, MON2, MIRLET7I, LINC01465, MIRLET7IHG, AC048341.2, PPM1H, ENSG00000279444, AVPR1A, RXYLT1, RXYLT1-AS1, SRGAP1, KICS2, ENSG00000243024, XPOT, AC135279.4, RASSF3-AS1, RASSF3, MIR548Z, TBC1D30, GNS, ENSG00000288591, WIF1, LEMD3, LOC124902953,
ENSG00000255866, HMGA2, ENSG00000256083, LLPH, LLPH-DT, IRAK3, GRIP1, CAND1, DYRK2, RPL39P28, IL22, SAXO6, RAP1B, ENSG00000289173, ENSG00000256678, ENSG00000289595, MDM2, CPM, CPSF6, YEATS4, LRRC10, RAB3IP, RAB3IP-DT, MYRFL, CNOT2,
PRANCR, KCNMB4, PTPRB, PTPRR, AC025575.1, LGR5, LOC124902964, ZFC3H1, THAP2, FAABTP, AC011601.1, TBC1D15, ENSG00000257113, ATXN7L3B, AC025257.1, ENSG00000257823, GLIPR1L2, LOC124900321, RPL10P13, ENSG00000258077, PHLDA1, ENSG00000257839, BBS10, OSBPL8, ENSG00000257526,
ZDHHC17, CSRP2, ENSG00000257199, E2F7, ENSG00000257564, AC068993.2, PAWR, PPP1R12A, PPP1R12A-AS1, LIN7A, PPFIA2, METTL25, CCDC59, TMTC2, AC091214.1, ALX1, ENSG00000257897, ZC3H11D, RLIG1, KITLG, LOC105369885, DUSP6, ENSG00000139323, GALNT4, POC1B-GALNT4,
ENSG00000270344, ENSG00000279939, ATP2B1, ATP2B1-AS1, LOC124903074, ENSG00000288102, LUM, LINC02823, AC090016.1, EEA1, ENSG00000257345, LOC105369908, AC138123.1, NUDT4, ENSG00000257252, UBE2N, MRPL42, SOCS2, SOCS2-AS1, ENSG00000257360, PLXNC1-AS1, AC073655.2, CEP83, CEP83-DT, ENSG00000236349,
MIR7844, TMCC3, NR2C1, VEZT, FGD6, ENSG00000289437, FAM149DP, USP44, NTN4, SNRPF, SNRPF-DT, AMDHD1, CCDC38, HAL, ENSG00000257878, ENSG00000289949, ELK3, CDK17, CFAP54, NEDD1, AC007656.2, ENSG00000257920, ENSG00000257157, SLC9A7P1, LINC02453,
TMPO, TMPO-AS1, SLC25A3, APAF1, IKBIP, ANKS1B, AC078916.1, BLTP3B, BLTP3B-DT, ACTR6, ENSG00000257489, GOLGA2P5, NR1H4, GAS2L3, AC063947.1, UTP20, ARL1, CHPT1, AC010205.1, GNPTAB, WASHC3, NUP37, PARPBP, PMCH, ENSG00000281344,
IGF1, LINC00485, PAH, ENSG00000257681, AC012555.2, NT5DC3, ENSG00000257327, HSP90B1, TTC41P, MIR3652, UQCC6, TDG, ENSG00000288744, GLT8D2, HCFC2, NFYB, TXNRD1-AS1, TXNRD1, CHST11, SLC41A2, NOPCHAP1, ALDH1L2, WASHC4, APPL2, AC078874.1,
C12orf75, AC011595.2, NUAK1, CKAP4, AC079174.1, RNU7-94P, TCP11L2, POLR3B, AC079385.2, RIC8B, ENSG00000257545, TMEM263, TMEM263-DT, MTERF2, CRY1, AC078929.1, ABTB3, RNA5SP371, PWP1, AC126177.3, ENSG00000258072, WSCD2, FICD, LINC01498, ISCU,
TMEM119, MIR4496, CORO1C, USP30, ALKBH2, UNG, FOXN4, MVK, MMAB, FAM222A, FAM222A-AS1, TCHP, GIT2, ANKRD13A, ENSG00000280426, AC007546.1, C12orf76, ENSG00000286220, ENSG00000290863, IFT81, ANAPC7, ARPC3, GPN3, FAM216A, LOC124903099,
PPTC7, PPP1CC, ENSG00000279925, CCDC63, MYL2, VHRT, PHETA1, LINC02356, SH2B3, ATXN2, ATXN2-AS, BRAP, ACAD10, MAPKAPK5, MAPKAPK5-AS1, ENSG00000292259, ERP29, TMEM116, NAA25, TRAFD1, PTPN11, OAS1, OAS3, RASAL1, CFAP73,
DDX54, RITA1, PLBD2, LHX5, ENSG00000257935, AC009803.2, ENSG00000257683, AC079384.2, MIR4472-2, LINC00173, AC125603.3, AC125603.1, SPRING1, RNFT2, ENSG00000290033, HRK, FBXW8, TESC, ENSG00000258285, FBXO21, KSR2, RFC5, PEBP1, SUDS3, LOC124903031,
SRRM4, PRKAB1, PRKAB1-AS1, AC002563.1, BICDL1, RAB35, RAB35-AS1, GCN1, RPLP0, PXN-AS1, PXN, PLA2G1B, MSI1, ENSG00000239881, TRIAP1, GATC, DYNLL1, NRAV, CABP1, MLEC, UNC119B, SPPL3, ENSG00000286493, C12orf43, OASL,
ENSG00000279001, P2RX7, P2RX4, CAMKK2, ANAPC5, RNF34, ENSG00000286586, TMEM120B, RHOF, AC084018.1, HPD, PSMD9, ENSG00000256950, AC069503.4, BCL7A, MLXIP, LRRC43, B3GNT4, DIABLO, LOC128125816, VPS33A, ENSG00000256861, RPL21P1, CLIP1, DENR,
CCDC62, HIP1R, AC027290.1, VPS37B, OGFOD2, ABCB9, ENSG00000256028, ARL6IP4, PITPNM2, MPHOSPH9, MTRFR, CDK2AP1, SBNO1-AS1, SBNO1, MIR8072, KMT5A, RILPL2, AC145423.3, RILPL1, TMED2, ENSG00000247373, DDX55, ATP6V0A2, CCDC92, ZNF664,
ENSG00000274874, ENSG00000178882, NCOR2, SCARB1, UBC, MIR5188, BRI3BP, AACS, LINC00939, LINC02826, AC079949.1, AC079949.2, AC079949.5, SLC15A4, GLT1D1, RIMBP2, STX2, ENSG00000279940, ENSG00000279581, ENSG00000279993, ENSG00000256810, ENSG00000230294, AC073578.2, AC073578.5, SFSWAP,
ULK1, PUS1, ENSG00000255992, EP400, AC137590.2, EP400P1, ENSG00000256804, NOC4L, DDX51, ENSG00000256943, AC148477.2, AC148477.10, ENSG00000280150, FBRSL1, AC131212.1, LRCOL1, ENSG00000280311, PGAM5, ANKLE2, GOLGA3, CHFR, ENSG00000236617, ZNF605, LOC124903064, ZNF26,
ENSG00000255807, ZNF84, ZNF84-DT, ZNF891, ZNF10, ENSG00000256825, ZNF268, RNA5SP24, PSPC1, ST6GALNAC4P1, ZMYM5, AL355001.2, ZMYM2, GJA3, GJB6, CRYL1, IFT88, LOC105370103, IL17D, AL161772.1, EEF1AKMT1, XPO4, LATS2, SAP18, LOC124900339,
MIPEPP3, LOC101928764, ZDHHC20, FGF9, ENSG00000289860, LINC00540, LOC124903134, SACS, MIPEP, PCOTH, SPATA13, ENSG00000273167, ATP12A, AL391560.2, CPAP, MTMR6, RNF6, AL138966.2, CDK8, WASF3, ENSG00000223782, AL160035.1, ENSG00000218198, RPL21, ENSG00000234772,
ENSG00000275294, RNY1P1, GTF3A, MTIF3, ENSG00000289827, ENSG00000186184, LINC00543, CDX2, FLT3, PAN3, ENSG00000261485, POMP, ENSG00000289569, MTUS2, ENSG00000236258, LINC00365, ENSG00000232117, LINC00385, KATNAL1, LINC00426, ENSG00000289302, ENSG00000225039, UBE2L5, AL353648.1, USPL1,
ENSG00000237879, ENSG00000236094, TEX26-AS2, HSPH1, FRY, AL138708.1, ENSG00000237637, BRCA2, ZAR1L, N4BP2L1, PDS5B, ENSG00000226968, STARD13, AL627232.1, AL139383.1, RFC3, NBEA, MAB21L1, SOHLH2, CCDC169, CCDC169-SOHLH2, SPART-AS1, SPART, RFXAP, SMAD9,
ALG5, EXOSC8, SUPT20H, FREM2, LHFPL6, COG6, ENSG00000215483, FOXO1, MRPS31, SUGT1P3, ENSG00000229473, MTRF1, NAA16, RGCC, DGKH, AKAP11, TNFSF11, EPSTI1, AL162713.2, ENOX1, AL162713.1, CCDC122, LACC1, ENSG00000280060, ENSG00000226519,
TSC22D1, ENSG00000225727, TPT1, ENSG00000170919, SLC25A30, ENSG00000251015, COG3, ERICH6B, LCP1, LRRC63, RUBCNL, LRCH1, ESD, ENSG00000234590, NAP1L4P3, SUCLA2, SUCLA2-AS1, NUDT15, MED4, ITM2B, RB1, RB1-DT, LPAR6, RCBTB2, AL157813.1,
ENSG00000289900, AL161421.1, CAB39L, SETDB2, PHF11, RCBTB1, ENSG00000176882, EBPL, KPNA3, AL136301.1, SPRYD7, TRIM13, MIR3613, DLEU2, ENSG00000275559, ENSG00000276089, AL137060.3, RNASEH2B, ENSG00000233672, SERPINE3, INTS6, INTS6-AS1, NEK5, LOC101929657, NEK3,
VPS36, CKAP2, CKAP2-DT, ENSG00000290856, SUGT1, SUGT1-DT, MIR759, LINC00558, PCDH17, TDRD3, PCDH20, LINC00355, DACH1, BORA, MZT1, DIS3, PIBF1, KLF5, KLF12, TBC1D4, COMMD6, UCHL3, ENSG00000261553, LMO7, LMO7-AS1,
KCTD12, CLN5, ENSG00000283208, FBXL3, MYCBP2-AS1, AC001226.1, MYCBP2, LOC127898562, LOC124903185, OBI1, RBM26, RBM26-AS1, NDFIP2, NDFIP2-AS1, LINC01038, SLITRK1, SLITRK5, MIR4500HG, AL445647.1, ENSG00000288552, MIR17HG, GPC5, GPC6, AL354811.1, ENSG00000289878,
TGDS, GPR180, BRD7P5, ABCC4, DNAJC3, DNAJC3-DT, UGGT2, HS6ST3, OXGR1, MBNL2, RAP2A, AL442067.3, IPO5, FARP1, STK24, ENSG00000224418, DOCK9, ENSG00000260992, UBAC2, UBAC2-AS1, TM9SF2, ENSG00000280734, ENSG00000203441, CLYBL, AL137139.2,
ZIC5, AL355338.1, PCCA, ENSG00000274605, GGACT, TMTC4, ENSG00000289594, NALCN, RNU1-24P, ENSG00000234445, FGF14-IT1, FGF14-AS2, FGF14, TPP2, TEX30, BIVM, POGLUT2, BIVM-ERCC5, ERCC5, ENSG00000286929, EFNB2, ARGLU1, ENSG00000272274, AL163534.1, NALF1,
AL359436.1, LIG4, ABHD13, TNFSF13B, MYO16, IRS2, AL162497.1, ENSG00000279965, LOC101927712, NAXD, NAXD-AS1, CARS2, PRECSIT, ANKRD10, ENSG00000225760, ENSG00000225870, ARHGEF7, AL353704.2, AL353704.1, LINC00354, TUBGCP3, AL139384.2, ATP11A, ENSG00000274922, AL356752.1,
MCF2L, AL356740.1, ENSG00000235280, ENSG00000289354, F10-AS2, PCID2, CUL4A, GRTP1, ENSG00000233613, DCUN1D2, SLC9D1, TFDP1, GAS6, GAS6-DT, ENSG00000260910, RASA3, CDC16, UPF3A, CHAMP1, PARP2, AL355075.4, RPPH1, OSGEP, APEX1, PIP4P1,
PNP, ENSG00000259060, METTL17, NDRG2, AL161668.4, ARHGEF40, ZNF219, HNRNPC, SUPT16H, LOC107984643, TOX4, RAB2B, METTL3, TRAV3, TRAV6, TRAV18, TRAV36DV7, DAD1, ABHD4, AC243965.2, OXA1L, OXA1L-DT, MRPL52, MMP14, LRP10,
REM2, RBM23, ENSG00000237054, HAUS4, MIR4707, ENSG00000280129, PSMB5, CDH24, LOC105370705, ACIN1, C14orf119, SLC7A8, RNF212B, HOMEZ, SLC22A17, NGDN, AP1G2, CARMIL3, NRL, DCAF11, PSME1, EMC9, IRF9, IPO4, AL136295.17,
TM9SF1, ENSG00000288820, RABGGTA, AL096870.6, AL096870.8, DHRS1, NOP9, LOC124903413, NFATC4, SDR39U1, ENSG00000258744, STXBP6, NOVA1, NOVA1-DT, RPS27AP4, LINC01551, LINC03199, AL158058.2, PRKD1, SYF2P1, SCFD1, ENSG00000258648, AP4S1, STRN3, HEATR5A,
HEATR5A-DT, DTD2, ENSG00000203546, NUBPL, ENSG00000257155, ARHGAP5, ENSG00000258655, RNU6-7, AL161665.2, NPAS3, EGLN3, SPTSSA, EAPP, SNX6, CFL2, BAZ1A, BAZ1A-AS1, ENSG00000258493, SRP54, ENSG00000258704, ENSG00000151327, PPP2R3C, PRORP, ENSG00000258790, MRPL57P8,
PSMA6, AL133163.2, NFKBIA, INSM2, MBIP, AL132857.1, SFTA3, NKX2-8, PAX9, MIPOL1, RNU6-886P, AL121790.2, FOXA1, CLEC14A, LOC112268136, ENSG00000270713, SEC23A, SEC23A-AS1, PNN, PNN-AS1, MIA2, MIA2-AS1, FBXO33, LOC105370460, ENSG00000286123,
ENSG00000251363, DORIP1, ENSG00000258633, KLHL28, TOGARAM1, FKBP3, FANCM, MIS18BP1, LINC00871, LOC100422641, RPS29, RN7SL1, LRR1, RPL36AL, MGAT2, DNAAF2, POLE2, KLHDC1, KLHDC2, NEMF, RN7SL3, RN7SL2, AL627171.1, ENSG00000282885, ARF6,
ENSG00000214900, VCPKMT, L2HGDH, DMAC2L, CDKL1, AL359397.1, MAP4K5, ATL1, NIN, AL133485.3, ABHD12B, PYGL, TRIM9, TMX1, FRMD6, RNA5SP385, GNG2, LOC102723604, RTRAF, PTGER2, ENSG00000289424, TXNDC16, GPR137C, STYX, GNPNAT1,
GNPNAT1-DT, FERMT2, AL352979.4, DDHD1, DDHD1-DT, AL365295.1, LINC02331, MIR5580, BMP4, LOC124903317, CDKN3, CNIH1, CGRRF1, SAMD4A, GCH1, SOCS4, WDHD1, MAPK1IP1L, DLGAP5, AL139316.1, ENSG00000258469, ATG14, KTN1, KTN1-AS1, LOC102723670,
PELI2, AL138995.1, AL161757.5, OTX2, LOC124903324, AP5M1, EXOC5, CCDC198, SLC35F4, PSMA3, TOMM20L, ENSG00000258658, TIMM9, KIAA0586, DACT1, JKAMP, L3HYPDH, RTN1, LRRC9, AL133299.1, PCNX4, PCNX4-DT, DHRS7, PPM1A, C14orf39,
SIX1, SIX4, TRMT5, SLC38A6, CDC50B, PRKCH, PRKCH-AS1, HIF1A, ENSG00000258777, ENSG00000288928, SNAPC1, KCNH5, LOC124900352, PPP2R5E, ENSG00000261242, WDR89, LOC105370532, SGPP1, SYNE2, ESR2, AL161756.1, MTHFD1, ENSG00000234911, AKAP5, ZBTB25,
ZBTB1, HSPA2, HSPA2-AS1, PPP1R36, ENSG00000288779, MAX, LINC02324, AL355076.2, MIR4708, FUT8, ENSG00000276116, GPHN, PALS1, ATP6V1D, EIF2S1, PLEK2, MIR5694, TMEM229B, PLEKHH1, ARG2, VTI1B, RDH11, ZFYVE26, RAD51B, ENSG00000287385,
AL121820.2, AL133313.1, ZFP36L1, ENSG00000289626, ACTN1, ACTN1-DT, DCAF5, EXD2, ENSG00000258957, GALNT16, AL359317.1, PLEKHD1, AL157996.2, CCDC177, SRSF5, ENSG00000259033, MED6, ENSG00000258689, MAP3K9, MAP3K9-DT, ENSG00000275630, AC004817.1, SIPA1L1, SIPA1L1-AS1, RGS6,
AC004828.2, DCAF4, ZFYVE1, RBM25, ENSG00000258813, PAPLN, ENSG00000133961, AC005280.1, ACOT1, ACOT2, ACOT4, ENSG00000288797, ACOT6, AC005225.2, DNAL1, PNMA1, MIR4505, PTGR2, ENSG00000258653, ZNF410, COQ6, FAM161B, BBOF1, ENTPD5, ABCD4,
SYNDIG1L, LTBP2, FCF1, AREL1, YLPM1, PROX2, DLST, RPS6KL1, EIF2B2, MLH3, ACYP1, ZC2HC1C, TMED10, AL691403.2, AF111167.1, ENSG00000289340, ENSG00000258740, ENSG00000259687, JDP2, ENSG00000259319, ENSG00000289918, BATF, FLVCR2, FLVCR2-AS1, TTLL5,
ERG28, TGFB3, IFT43, ESRRB, ENSG00000258566, VASH1, ENSG00000258569, ANGEL1, IRF2BPL, AC007686.3, ENSG00000289347, LINC02288, CIPC, ENSG00000259164, AC007375.3, TMEM63C, POMT2, GSTZ1, TMED8, SAMD15, AHSA1, VIPAS39, ISM2, SPTLC2, ALKBH1,
SLIRP, SNW1, SLIRP-OT1, ADCK1, NRXN3, AC009396.1, AC008056.1, DIO2, DIO2-AS1, TSHR, ENSG00000284959, AL136040.2, GTF2A1, GTF2A1-AS1, STON2, ENSG00000258675, SEL1L, FLRT2-AS1, GALC, SPATA7, PTPN21, AL162171.1, ZC3H14, EML5, EFCAB11,
ENSG00000259053, TDP1, KCNK13, NRDE2, ENSG00000275198, TTC7B-AS1, ENSG00000287663, RPS6KA5, DGLUCY, AL135818.1, CCDC88C, CCDC88C-DT, ENSG00000258446, PPP4R3A, FBLN5, TRIP11, ATXN3, AL133240.1, SLC24A4, LGMN, GOLGA5, SERPINA3, GSC, ENSG00000285205, LINC02279,
DICER1, DICER1-AS1, CLMN, LINC02292, SYNE3, SYNE3-AS1, SNHG10, SCARNA13, TCL1B, C14orf132, BDKRB1, ATG2B, GSKIP, AK7, PAPOLA, ENSG00000260806, LOC105370645, LINC02299, VRK1, AL158800.1, LINC02325, ENSG00000235785, BCL11B, CCDC85C, AL160313.1,
CYP46A1, EML1, ENSG00000271198, EVL, DEGS2, ENSG00000258982, SLC25A29, MIR345, RN7SL523P, WARS1, WDR25, RN7SKP92, BEGAIN, LINC00523, AL132711.1, MEG3, MIR370, SNORD114-16, SNORD114-15, SNORD114-20, SNORD114-21, MIR654, MIR300, MIR376B, MIR376A2,
MIR376A1, ENSG00000223403, ENSG00000259023, ENSG00000258404, LINC00239, ENSG00000289049, PPP2R5C, AL118558.3, ENSG00000289482, DYNC1H1, WDR20, MOK, ZNF839, CINP, TECPR2, ANKRD9, MIR4309, RCOR1, TRAF3, CDC42BPB, ENSG00000289207, TNFAIP2, ENSG00000259717, ENSG00000270705, AL161669.3,
EIF5, ENSG00000291313, MARK3, TRMT61A, ENSG00000260285, ENSG00000258851, BAG5, COA8, ENSG00000256500, KLC1, ZFYVE21, XRCC3, AL132712.1, MIR203A, MIR203B, KIF26A, ENSG00000258748, ENSG00000289840, AL512357.2, MIR4710, ADSS1, SIVA1, AL583722.2, AKT1, ZBTB42,
ENSG00000279140, VESTAR, RPS26P49, CEP170B, AL583810.3, CLBA1, CDCA4, GPR132, LOC124903398, AL512356.4, JAG2, NUDT14, ENSG00000257622, BTBD6, BRF1, PACS2, ENSG00000279495, TEX22, CRIP2, TEDC1, TMEM121, IGHVIII-82, ENSG00000259490, MIR1268A, ENSG00000259098,
ENSG00000259425, ENSG00000291163, NIPA1, NIPA2, TUBGCP5, GOLGA6L2, MKRN3, MAGEL2, NDN, ENSG00000260232, SNRPN, ENSG00000214265, SNURF, SNORD108, SNORD115-9, UBE3A, ATP10A, LINC02346, AC100836.1, GABRB3, GABRA5, AC104002.3, GOLGA6L7, APBA2, FMN1,
LOC105370759, AVEN, EMC7, PGBD4, EMC4, SLC12A6, LPCAT4, ACTG1P15, GOLGA8B, ACTC1, GJD2-DT, TUBAP11, ZNF770, ANP32AP1, CDIN1, RPS15P8, ENSG00000259434, LINC02345, LINC01852, SPRED1, RASGRP1, THBS1, FSIP1, LOC105370941, ENSG00000259580,
GPR176, GPR176-DT, EIF2AK4, SRP14, SRP14-DT, BMF, BUB1B, ENSG00000137843, PAK6-AS1, INAFM2, DISP2, ENSG00000289148, CCDC32, RPUSD2, RAD51, RAD51-AS1, RMDN3, GCHFR, C15orf62, SPINT1, SPINT1-AS1, VPS18, DLL4, INO80, RN7SL497P,
OIP5-AS1, OIP5, NUSAP1, RTF1, ITPKA, RPAP1, TYRO3, LOC105370791, MAPKBP1, EHD4, PLA2G4E-AS1, MIR627, ZNF106, SNAP23, STARD9, TTBK2, UBR1, TMEM62, MAPDA, LCMT2, TUBGCP4, ZSCAN29, TP53BP1, MAP1A, ELL3,
SERF2, ENSG00000262560, SERINC4, MFAP1, FRMD5, GOLM2, ENSG00000289277, EIF3J, EIF3J-DT, SPG11, SORD, DUOXA2, DUOX2, DUOX1, AC051619.6, AC051619.7, SLC28A2-AS1, AC051619.11, ENSG00000235390, GATM, AC025580.3, AFG2B, COXFA4L3, ENSG00000259354, SLC30A4,
ENSG00000179362, BLOC1S6, ENSG00000260170, SQOR, LOC105370802, AC012405.1, SEMA6D, LOC124900354, AC092078.1, SLC12A1, MYEF2, CTXN2, ENSG00000259235, DUT, DUT-AS1, AC022467.1, CEP152, ENSG00000259700, SHC4, EID1, MIR4716, DTWD1, FAM227B, SLC27A2, GABPB1-IT1,
GABPB1, ENSG00000244879, USP8, TRPM7, LOC128092252, RPL32P30, AP4E1, ENSG00000273674, MIR4713HG, AC020891.2, AC020891.1, DMXL2, SCG3, LYSMD2, TMOD2, TMOD3, MAPK6, LEO1, MAPK6-DT, ENSG00000259712, GNB5, ENSG00000259577, MYO5C, MYO5A, ATOSA,
ENSG00000287500, ONECUT1, ENSG00000280362, RAB27A, AC018926.2, AC018926.1, CCPG1, PIERCE2, DNAAF4, DNAAF4-CCPG1, PYGO1, ENSG00000285805, PRTG, RFX7, MNS1, LINC03065, CGNL1, AC025271.3, GCOM1, MYZAP, POLR2M, ENSG00000289948, ENSG00000240934, LIPC-AS1, AC018904.2,
ENSG00000270986, ADAM10, ENSG00000286897, MINDY2, MINDY2-DT, SLTM, RNF111, CCNB2, MYO1E, FAM81A, FOXB1, ENSG00000289162, AC037433.1, ANXA2, ICE2, RORA-AS1, RORA, AC009560.1, ENSG00000259564, VPS13C, ENSG00000259251, ENSG00000291020, TLN2, AC103740.2, TPM1,
LACTB, RAB8B, APH1B, AC007950.2, USP3-AS1, HERC1, DAPK2, CIAO2A, SNX22, PPIB, PCLAF, ENSG00000259316, TRIP4, ZNF609, OAZ2, RBPMS2, PIF1, PLEKHO2, ENSG00000249240, ANKDD1A, SPG21, AC013553.3, RASL12, KBTBD13, PDCD7,
CLPX, CILP, IGDCC3, IGDCC4, HACD3, SLC24A1, INTS14, AC011939.2, DENND4A, TIPIN, SNAPC5, MIR4512, SMAD6, ENSG00000259347, AAGAB, IQCH, C15orf61, IQCH-AS1, MAP2K5, MAP2K5-DT, RNU6-1, PIAS1, CLN6, ENSG00000260007, FEM1B,
ENSG00000260657, ITGA11, CORO2B, ANP32A, EWSAT1, AC027088.2, GLCE, PAQR5-DT, PAQR5, KIF23, KIF23-AS1, RPLP1, ENSG00000245750, ENSG00000259215, TLE3, UACA, LRRC49, LARP6, THAP10, NR2E3, MYO9A-AS1, MYO9A, SENP8, PARP6, CELF6,
ENSG00000273025, ARIH1, ENSG00000261423, NEO1, NPTN, CD276, LOXL1, LOXL1-AS1, STOML1, PML, STRA6, AC090826.2, SEMA7A, ENSG00000260103, AC012435.3, ARID3B, ENSG00000275527, EDC3, CSK, MIR4513, ENSG00000261606, CPLX3, ULK3, SCAMP2, FAM219B,
RPP25, PPCDC, ENSG00000260483, NEIL1, ENSG00000275645, MAN2C1, ENSG00000260274, SIN3A, AC105137.2, SNUPN, ENSG00000260235, IMP3, AC105020.6, CSPG4, LOC101929408, ENSG00000187812, ENSG00000291009, UBE2Q2, FBXO22, NRG4, TMEM266, ETFA, ISL2, SCAPER, RCN2,
TSPAN3, HMG20A, PEAK1, ENSG00000290664, TBC1D2B, SH2D7, CIB2, DNAJA4, DNAJA4-DT, ENSG00000259562, SKIC8, AC090607.5, IREB2, ENSG00000259474, HYKK, CHRNA5, CHRNA3, ENSG00000259555, CHRNB4, MORF4L1, ADAMTS7, CTSH, RASGRF1-AS1, RASGRF1, MIR184,
ANKRD34C-AS1, TMED3, MTHFS, AC015871.7, ZFAND6, FAH, ARNT2, ARNT2-DT, ENSG00000270919, MIR5572, CEMIP, MESD, ENSG00000277782, TLNRD1, ENSG00000259461, CFAP161, IL16, LOC105370921, MEX3B, CPEB1, CPEB1-AS1, AP3B2, ENSG00000259315, SNHG21, AC105339.6,
WHAMM, BTBD1, MIR4515, HDGFL3, SH3GL3, ADAMTSL3, UBE2Q2P1, LINC00933, ZSCAN2, WDR73, NMB, AC115102.1, ZNF592, PDE8A, AKAP13, MIR7706, ENSG00000259630, RNU6-1280P, KLHL25, NTRK3, MRPS11, MRPL46, DET1, ENSG00000173867, AEN,
ISG20, MFGE8, ENSG00000260123, FANCI, POLGARF, ENSG00000279708, MIR9-3HG, AC133637.2, MIR9-3, LOC105371031, TICRR, MESP1, ENSG00000259441, MESP2, ARPIN, ARPIN-AP3S2, ZNF710, U7, SEMA4B, GDPGP1, CIB1, ENSG00000284626, NGRN, ENSG00000275674, RN7SL736P,
IQGAP1, LOC105370969, MAN2A2, HDDC3, RCCD1, ENSG00000258384, PRC1, VPS33B, VPS33B-DT, AC068831.6, ENSG00000284946, ENSG00000258665, SLCO3A1, AC091544.4, ENSG00000272298, ENSG00000258741, ENSG00000272888, ENSG00000288872, CHD2, MIR3175, RGMA, ENSG00000288991, ENSG00000258754, ENSG00000258785, AC107976.1,
ENSG00000259702, NR2F2, AC087477.5, ENSG00000250825, ENSG00000259664, ENSG00000251209, AC024651.2, ARRDC4, LINC02351, FAM169BP, ENSG00000259424, IGF1R, LUNAR1, SYNM, ENSG00000259475, TTC23, LRRC28, ENSG00000259341, AC015660.5, MEF2A, ADAMTS17, SPATA41, ENSG00000259205, LOC102723335, AC015712.1,
GCAWKR, AC015712.7, ALDH1A3-AS1, AC090907.3, AC019254.1, CHSY1, SELENOS, SNRPA1, SNRPA1-DT, PCSK6-AS1, LOC124903567, ENSG00000259695, TM2D3, ENSG00000289028, TARS3, ENSG00000260803, ENSG00000226942, POLR3K, SNRNP25, RHBDF1, MPG, NPRL3, HBAP1, LUC7L, FAM234A,
ENSG00000286901, RGS11, ARHGDIG, AXIN1, NME4, PIGQ, ENSG00000282907, RAB40C, MCRIP2, WDR90, ENSG00000228201, RHOT2, STUB1, STUB1-DT, JMJD8, WDR24, FBXL16, METRN, ANTKMT, HAGHL, CCDC78, CIAO3, ENSG00000279136, RPUSD1, CHTF18,
GNG13, AL023882.1, AL031008.1, LMF1, ENSG00000260702, CACNA1H, ENSG00000259910, TPSG1, TPSP2, UBE2I-AS1, BAIAP3, TSR3, GNPTG, UNKL, UNKL-AS1, UQCC4, CLCN7, TELO2, CRAMP1, IFT140, JPT2, MAPK8IP3, MIR3177, NME3, MRPS34,
EME2, NUBP2, SPSB3, MSRB1, RPL3L, NDUFB10, TBL3, ENSG00000277602, GFER, SYNGR3, AC005606.2, ZNF598, NPW, NHERF2, NTHL1, TSC2, PKD1, MIR3180-5, TRAF7, SNORD60, SNHG19, ENSG00000281010, MLST8, AC009065.7, PGP,
E4F1, ECI1, RNPS1, ENSG00000260778, ABCA3, ABCA17P, AC106820.3, TEDC2, ENSG00000260874, TEDC2-AS1, NTN3, TBC1D24, ATP6V0C, ENSG00000259784, AMDHD2, CEMP1, MIR3178, PDPK1, ENSG00000215154, LOC652276, ENSG00000260565, KCTD5, ENSG00000279901, PRSS27, SRRM2,
SRRM2-AS1, ELOB, AC092117.1, PRSS33, PRSS41, LOC101929566, FLYWCH2, ENSG00000289222, FLYWCH1, KREMEN2, PAQR4, PKMYT1, AC004233.1, ENSG00000289281, CLDN9, MMP25, LOC124900372, IL32, AC108134.3, ZSCAN10, LOC124903629, ZNF213, ZNF213-AS1, ENSG00000228146, AC108134.2,
ZNF263, TIGD7, ZNF75A, OR2C1, AC025283.2, ZNF174, ZSCAN32, NAA60, ZNF597, ENSG00000263212, IFT38, SLX4, TRAP1, CREBBP, ADCY9, LOC105371062, LINC01569, CDIP1, C16orf96, UBALD1, MGRN1, ENSG00000261442, NUDT16L1, DNAAF8, ANKS3,
ZNF500, UBN1, GLYR1, PPL, SEC14L5, ALG1, NAGPA, C16orf89, RBFOX1, AC007223.1, TMEM114, METTL22, ENSG00000279357, ENSG00000140650, TMEM186, CARHSP1, CARHSP1-DT, USP7-AS1, USP7, AC087190.2, HAPSTR1, AC012178.1, ENSG00000261617, ENSG00000261647, GRIN2A,
ATF7IP2, AC027277.2, NUBP1, ENSG00000289073, DEXI, CLEC16A, SOCS1, RMI2, LOC105371083, SNN, TXNDC11, ZC3H7A, AC010654.1, RSL1D1, ENSG00000263307, SNX29, NPIPB2, ENSG00000241641, ENSG00000259899, AC010333.3, CPPED1, U95743.1, ERCC4, MRTFB, MIR193B,
MIR365A, XYLT1, ARL6IP1, ENSG00000260342, SMG1, ENSG00000260352, COQ7, COQ7-DT, ENSG00000260430, ITPRIPL2, ENSG00000261427, SYT17, ENSG00000280265, TMC5, AC130456.4, TMC5-AS1, GDE1, CCP110, KNOP1, IQCK, IQCK-AS1, GPRC5B, ENSG00000274730, THUMPD1, REXO5,
ERI2, LYRM1, DCUN1D3, AC008551.1, DNAH3, CRYM, ABCA15P, ENSG00000283421, SMG1P3, ENSG00000291073, ENSG00000258186, METTL9, RNU6-1005P, UQCRC2, AC092119.2, PDZD9, MOSMO, AC092119.3, VWA3A, LOC105371129, SDR42E2, EEF2K, CDR2, CDR2-DT, ENSG00000280400,
USP31, SCNN1G, SCNN1B, COG7, LOC124903667, GGA2, UBFD1, EARS2, NDUFAB1, PALB2, DCTN5, PLK1, CHP2, ENSG00000279756, RBBP6, LINC01567, TNRC6A, ENSG00000262587, LCMT1P1, LINC02175, AC133552.5, ZKSCAN2, ZKSCAN2-DT, KDM8, IL4R,
AC106739.1, GSG1L, XPO6, SBK1, LOC124903670, CLN3, ENSG00000261832, ENSG00000271495, SGF29, AC020765.2, ENSG00000288656, ENSG00000289755, ENSG00000289756, ATXN2L, AC145285.3, AC145285.6, SH2B1, TUFM, AC133550.3, RABEP2, SPNS1, ENSG00000261067, ENSG00000260908, LOC101928215, ENSG00000291188,
KIF22, MAZ, AC009133.4, AC009133.2, ENSG00000280607, PRRT2, ENSG00000238045, ENSG00000280893, PAGR1, ENSG00000281348, MVP, CDIPT, CDIPTOSP, AC120114.2, SEZ6L2, ASPHD1, KCTD13, ENSG00000247735, TMEM219, TAOK2, DOC2A, TLCD3B, LOC112694756, PPP4C, TBX6,
YPEL3, YPEL3-DT, GDPD3, MAPK3, CORO1A, SMG1P5, ZNF771, DCTPP1, SEPHS2, AC116348.3, ENSG00000261332, ZNF747, ZNF747-DT, ENSG00000261459, ZNF764, ZNF688, AC002310.2, ZNF785, AC093249.2, ZNF689, ENSG00000289491, ENSG00000260678, ENSG00000288983, FBRS, SRCAP,
SRCAP-AS1, ENSG00000260899, TMEM265, PHKG2, RNF40, CFAP119, ENSG00000280211, ZNF629, ENSG00000260082, AC106886.3, MIR762HG, MIR4519, CTF1, AC135048.2, FBXL19, FBXL19-AS1, ORAI3, ENSG00000261487, SETD1A, AC135048.3, STX4, ZNF668, ZNF646, ENSG00000280160, KAT8,
AC135050.5, AC009088.3, PRSS8, FUS, PYCARD, PYCARD-AS1, PYDC1, ITGAM, ZNF843, AC026471.4, ARMC5, AC026471.1, TGFB1I1, ENSG00000280132, RUSF1, RUSF1-DT, ENSG00000261614, AC074050.2, CLUHP3, KRABD5, ENSG00000260087, VPS35P1, LOC105371200, TP53TG3GP, C2orf69P4,
ENSG00000261299, ENSG00000214581, ENSG00000260341, AC018558.2, AC018558.1, ENSG00000269622, SHCBP1, VPS35, ORC6, MYLK3, ENSG00000260782, GPT2, DNAJA2, DNAJA2-DT, NETO2, ENSG00000260281, PHKB, ITFG1, LINC02192, AC096996.3, ABCC12, ABCC11, LONP2, N4BP1, ENSG00000289119,
CBLN1, SYNAGE, ZNF423, AC007603.1, NCOA5LP, HEATR3, ENSG00000259843, TENT4B, LOC124900375, BRD7, AC007493.2, NKD1, NOD2, CYLD, CYLD-AS1, MIR3181, ENSG00000260057, CHD9, MPHOSPH10P1, ENSG00000261804, RBL2, AKTIP, RPGRIP1L, FTO, IRX3,
AC018553.2, ENSG00000245694, ENSG00000289307, MMP2, GNAO1, GNAO1-DT, MIR3935, AC092140.1, AMFR, BBS2, MT3, AC026461.3, MT1F, MT1X, ENSG00000259827, NUP93, NUP93-DT, HERPUD1, NLRC5, ENSG00000260148, CPNE2, RSPRY1, PSME3IP1, ARL2BP, CX3CL1,
CIAPIN1, COQ9, POLR2C, DOK4, CCDC102A, USB1, ZNF319, MMP15, CFAP20, ENSG00000260927, CFAP263, NDRG4, SETD6, ENSG00000289004, CNOT1, SLC38A7, GOT2, ENSG00000245768, ENSG00000260658, BEAN1, BEAN1-AS1, TK2, AC010542.4, CKLF, CKLF-CMTM1,
ENSG00000260650, NAE1, CA7, PDP2, CIAO2B, CES2, CBFB, PHAF1, TRADD, FBXL8, E2F4, ELMO3, FHOD1, SLC9A5, PLEKHG4, ZDHHC1, HSD11B2, AC009061.1, ATP6V0D1, ATP6V0D1-DT, RIPOR1, AC027682.6, CTCF, LOC100505942, AC027682.4,
ACD, PARD6A, ENKD1, C16orf86, GFOD2, CENPT, THAP11, NUTF2, EDC4, NRN1L, PSKH1, ENSG00000261884, PSMB10, SLC12A4, DUS2, DDX28, NFATC3, MIR6773, ESRP2, AC020978.4, SLC7A6, SLC7A6OS, PRMT7, SMPD3, AC099521.3
